GO term: response to interleukin-7
Species: Rattus norvegicus
Database: Gene Ontology annotations
Description: Any process that results in a change in state or activity of a cell or an organism (in terms of movement, secretion, enzyme production, gene expression, etc.) as a result of an interleukin-7 stimulus.
Identifier: GO:0098760
Synonyms: response to IL-7
Parent terms: is a response to cytokine
Child terms with annotated genes: cellular response to interleukin-7 (26)
Aspect: biological process
Evidence codes: ISO sequence orthology

Genes annotated directly (1):
- Fosl2 (FOS like 2, AP-1 transcription factor subunit): acts upstream of or within, ISO

Further genes annotated to more specific terms (26):
Atic, Atp5f1b, Btk, Crkl, Eno1, Gipc1, Hdgf, Hmgb1, Hnrnph1, Hspd1, Il2rg, Il7, Il7r, Jak1, Jak3, Lsp1, P4hb, Pdia3, Rad23b, Rgs19, Stat1, Stat4, Stat5a, Stip1, Tslp,
Ybx1
